Hengel-Maroofian-Schols syndrome
Mus musculus, Alliance of Genome Resources disease annotations

A syndrome characterized by infant or early childhood onset, impaired intellectual development with poor or absent speech, pyramidal signs, microcephaly, short stature, and dysmorphic facial features has material basis in homozygous or compound heterozygous mutation in the BCAS3 gene on chromosome 17q23.

Identifier: DOID:0070408
Synonyms: HEMARS; neurodevelopmental disorder with spasticity, facial dysmorphism, and brain abnormalities
Parent terms: is a autosomal recessive disease; is a syndrome; is a Neurodevelopmental Disorders; is a Muscle Spasticity; is a Craniofacial Abnormalities
Evidence codes: IEA electronic annotation

Associated genes (1):
- Bcas3 (BCAS3 microtubule associated cell migration factor): implicated via orthology, IEA based on BCAS3 (Hsa), rudhira (Dme)
